Relations of Homo sapiens CLN3 in curated interaction databases, through Pathway Commons

CLN3 interacts with ABCD3 (IntAct/BioGRID) [PMID 20562859]; ADGRL2 (BioGRID) [PMID 23464991]; AFG3L2 (IntAct/BioGRID) [PMID 20562859]; AGPAT2 (BioGRID) [PMID 33961781]; ARF3 (BioGRID) [PMID 23464991]; ARF4 (BioGRID) [PMID 23464991]; ARF5 (BioGRID) [PMID 23464991]; ARMC6 (BioGRID) [PMID 23464991, 33961781]; ATG7 (IntAct/BioGRID) [PMID 20562859]; ATP1A1 (BioGRID) [PMID 23464991]; ATP2A2 (BioGRID) [PMID 23464991]; ATP5MG (BioGRID) [PMID 23464991]; AUP1 (IntAct/BioGRID) [PMID 20562859, 23464991]; B3GALT2 (BioGRID) [PMID 26186194]; B3GALT4 (BioGRID) [PMID 33961781]; C5AR1 (BioGRID) [PMID 33961781]; CALU (BioGRID) [PMID 23464991]; CAND1 (BioGRID) [PMID 20562859]; CCDC47 (IntAct/BioGRID) [PMID 20562859]; CDHR3 (IntAct) [PMID 32814053]; CDS2 (BioGRID) [PMID 23464991]; CKAP4 (BioGRID) [PMID 20562859]; CLN5 (IntAct) [PMID 12134079]; COX15 (IntAct/BioGRID) [PMID 20562859, 23464991]; CPT1A (BioGRID) [PMID 20562859, 23464991].
CLN3 interacts with CSE1L (BioGRID) [PMID 23464991]; CYC1 (IntAct/BioGRID) [PMID 20562859]; DBH (BioGRID) [PMID 23464991]; DDOST (BioGRID) [PMID 20562859, 23464991]; DDX20 (IntAct/BioGRID) [PMID 20562859]; DNAH17 (BioGRID) [PMID 33961781]; DPM1 (BioGRID) [PMID 23464991]; ECPAS (IntAct/BioGRID) [PMID 20562859, 23464991]; ELAVL1 (BioGRID) [PMID 19322201]; EMD (BioGRID) [PMID 23464991]; ERLIN2 (BioGRID) [PMID 23464991]; ESYT2 (IntAct/BioGRID) [PMID 20562859]; FADS2 (BioGRID) [PMID 23464991]; FANCI (IntAct/BioGRID) [PMID 20562859]; FAR1 (BioGRID) [PMID 23464991]; FKBP8 (BioGRID) [PMID 23464991]; FUCA2 (BioGRID) [PMID 33961781]; GANAB (IntAct/BioGRID) [PMID 20562859]; GCGR (BioGRID) [PMID 33961781]; GCN1 (IntAct/BioGRID) [PMID 20562859, 23464991]; GEMIN4 (IntAct/BioGRID) [PMID 20562859]; GLMP (BioGRID) [PMID 33961781]; GP5 (BioGRID) [PMID 33961781]; GRPR (BioGRID) [PMID 33961781]; HACD3 (BioGRID) [PMID 23464991].
CLN3 interacts with HLA-B (BioGRID) [PMID 33961781]; HSD17B12 (IntAct/BioGRID) [PMID 20562859, 23464991]; IFT20 (IntAct) [PMID 32814053]; ILVBL (BioGRID) [PMID 20562859]; IMMT (IntAct/BioGRID) [PMID 20562859, 23464991]; IRAK1 (IntAct/BioGRID) [PMID 20562859]; KCNIP3 (BioGRID) [PMID 17189291]; LGALS9 (BioGRID) [PMID 33961781]; LPGAT1 (BioGRID) [PMID 23464991]; LRRC25 (BioGRID) [PMID 33961781]; MAGEB6 (IntAct) [PMID 32814053]; MAX (BIND) [PMID 12808131]; MICOS13 (BioGRID) [PMID 23464991]; MLNR (BioGRID) [PMID 33961781]; MYC (BIND) [PMID 12808131]; NPC1 (BioGRID) [PMID 33144569]; NPEPPS (IntAct/BioGRID) [PMID 20562859]; NUP205 (IntAct/BioGRID) [PMID 20562859, 23464991]; NUP93 (IntAct/BioGRID) [PMID 20562859]; OPALIN (BioGRID) [PMID 33961781]; OPRL1 (BioGRID) [PMID 33961781]; P2RY2 (BioGRID) [PMID 33961781]; PHB1 (IntAct/BioGRID) [PMID 20562859]; PHGDH (BioGRID) [PMID 23464991]; PRKDC (IntAct/BioGRID) [PMID 20562859, 23464991].
CLN3 interacts with PTH1R (BioGRID) [PMID 26186194]; RARS2 (BioGRID) [PMID 26186194]; RCN2 (BioGRID) [PMID 23464991]; RIF1 (IntAct/BioGRID) [PMID 20562859]; RPN1 (BioGRID) [PMID 23464991]; RPN2 (IntAct/BioGRID) [PMID 20562859, 23464991]; SAMM50 (BioGRID) [PMID 23464991]; SBDS (BioGRID) [PMID 20015955]; SCAMP3 (BioGRID) [PMID 23464991]; SEC61A1 (BioGRID) [PMID 23464991]; SEC61A2 (IntAct/BioGRID) [PMID 20562859]; SFXN1 (BioGRID) [PMID 23464991]; SFXN3 (BioGRID) [PMID 23464991]; SFXN4 (IntAct/BioGRID) [PMID 20562859]; SIGMAR1 (IntAct/BioGRID) [PMID 20562859]; SLC22A9 (BioGRID) [PMID 33961781]; SLC25A1 (BioGRID) [PMID 23464991]; SLC25A10 (IntAct/BioGRID) [PMID 20562859, 23464991]; SLC25A11 (IntAct/BioGRID) [PMID 20562859, 23464991]; SLC25A13 (BioGRID) [PMID 23464991]; SLC25A22 (IntAct/BioGRID) [PMID 20562859, 23464991]; SLC25A3 (BioGRID) [PMID 23464991]; SLC25A4 (BioGRID) [PMID 23464991]; SLC25A5 (BioGRID) [PMID 23464991]; SLC25A6 (BioGRID) [PMID 23464991].
CLN3 interacts with SLC35B2 (BioGRID) [PMID 23464991]; SSR4 (BioGRID) [PMID 23464991]; STRA6 (BioGRID) [PMID 23464991]; SYP (BioGRID) [PMID 33961781]; TAF1 (BIND) [PMID 12808131]; TECR (BioGRID) [PMID 23464991]; TELO2 (IntAct/BioGRID) [PMID 20562859]; TFRC (BioGRID) [PMID 23464991]; TMEM33 (BioGRID) [PMID 23464991]; TMPO (BioGRID) [PMID 20562859]; TMPRSS11B (BioGRID) [PMID 33961781]; TOP3B (BioGRID) [PMID 35748872]; TPRA1 (BioGRID) [PMID 33961781]; TRIP13 (IntAct/BioGRID) [PMID 20562859]; UNC45A (IntAct/BioGRID) [PMID 20562859]; UQCRC2 (BioGRID) [PMID 23464991]; VDAC2 (IntAct/BioGRID) [PMID 20562859]; VIPR2 (BioGRID) [PMID 33961781]; XPO1 (IntAct/BioGRID) [PMID 20562859, 23464991]; XPO5 (BioGRID) [PMID 23464991]; XPOT (IntAct/BioGRID) [PMID 20562859].